detection of molecule of fungal origin
Mus musculus, Gene Ontology annotations

The series of events in which a stimulus from a molecule of fungal origin is received and converted into a molecular signal.

Identifier: GO:0032491
Synonyms: detection of fungal associated molecule; detection of fungus associated molecule
Parent terms: is a response to molecule of fungal origin; is a detection of chemical stimulus; is a detection of external biotic stimulus
Aspect: biological process
Evidence codes: IDA direct assay; IEA electronic annotation; ISO sequence orthology

Genes annotated directly (1):
- Clec7a (C-type lectin domain family 7, member a): involved in, IDA PMID:15213161; IEA; ISO
